Gene set: MAF
Organism: Homo sapiens
Source: Harmonizome dataset Pathway Commons Protein-Protein Interactions
Set type: interacting protein
Association: protein-protein associations from low-throughput or high-throughput protein-protein interaction data
Measurement: association by data aggregation
v-maf avian musculoaponeurotic fibrosarcoma oncogene homolog. The protein encoded by this gene is a DNA-binding, leucine zipper-containing transcription factor that acts as a homodimer or as a heterodimer. Depending on the binding site and binding partner, the encoded protein can be a transcriptional activator or repressor. This protein plays a role in the regulation of several cellular processes, including embryonic lens fiber cell development, increased T-cell susceptibility to apoptosis, and chondrocyte terminal differentiation. Defects in this gene are a cause of juvenile-onset pulverulent cataract as well as congenital cerulean cataract 4 (CCA4). Two transcript variants encoding different isoforms have been found for this gene. [provided by RefSeq, Jan 2010] (NCBI Entrez Gene Database, 4094)
Link: http://www.ncbi.nlm.nih.gov/gene/4094

Genes (25):
- AHR (aryl hydrocarbon receptor)
- ATF4 (activating transcription factor 4)
- BACH1 (BTB domain and CNC homolog 1)
- CEBPA (CCAAT enhancer binding protein alpha)
- CREBBP (CREB binding lysine acetyltransferase)
- EP300 (EP300 lysine acetyltransferase)
- ETS1 (ETS proto-oncogene 1, transcription factor)
- FOS (Fos proto-oncogene, AP-1 transcription factor subunit)
- FOSL1 (FOS like 1, AP-1 transcription factor subunit)
- HDAC2 (histone deacetylase 2)
- HNF4A (hepatocyte nuclear factor 4 alpha)
- HOXD12 (homeobox D12)
- JUN (Jun proto-oncogene, AP-1 transcription factor subunit)
- KDM5B (lysine demethylase 5B)
- MAFA (MAF bZIP transcription factor A)
- MAFB (MAF bZIP transcription factor B)
- MAFG (MAF bZIP transcription factor G)
- MYB (MYB proto-oncogene, transcription factor)
- PML (PML nuclear body scaffold)
- SIN3A (SIN3 transcription regulator family member A)
- SMARCA5 (SNF2 related chromatin remodeling ATPase 5)
- SOX9 (SRY-box transcription factor 9)
- SUMO1 (small ubiquitin like modifier 1)
- UBE2I (ubiquitin conjugating enzyme E2 I)
- USF2 (upstream transcription factor 2, c-fos interacting)
